Compounds and their targets, Probes & Drugs
Organism: Homo sapiens

montelukast: CYSLTR2 (biochemical pActivity 5.3); CYSLTR1 (biochemical pActivity 8.64)
MLS-6210: CYSLTR2 (biochemical pActivity 6.52)
BAYu9773: CYSLTR2 (partial agonist, antagonist; biochemical pActivity 6.45; cellular pActivity 6.52); CYSLTR1 (antagonist; biochemical pActivity 5.83; cellular pActivity 6.36)
SecinH3: CYTH1 (inhibitor; biochemical pActivity 6.7); CYTH3 (inhibitor; biochemical pActivity 6.62); CYTH2 (inhibitor; biochemical pActivity 6.6)
PIT 1: CYTH3 (biochemical pActivity 4.39); AKT1 (biochemical pActivity 4.51); PDPK1 (biochemical pActivity 4.18)
PD194164: D14 (covalent)
PD194640: D14 (inhibitor; covalent)
PD194641: D14 (inhibitor; covalent)
PD194642: D14 (inhibitor; covalent)
PD194591: DAC (biochemical pActivity 4.23); PBP1B (inhibitor; covalent)
PD194583: DAC (biochemical pActivity 4.46); PBP1B (inhibitor; covalent)
PD194595: DAC (biochemical pActivity 5.48); PBP1B (inhibitor; covalent)
PD194596: DAC (biochemical pActivity 5.86); PBP1B (inhibitor; covalent)
PD096126: DAC (biochemical pActivity 5.88)
PD194585: DAC (biochemical pActivity 6.3); PBP1B (inhibitor; covalent)
PD194597: DAC (biochemical pActivity 6.57); PBP1B (inhibitor; covalent)
PD193250: DAC (inhibitor; covalent)
PD193285: DAC (inhibitor; covalent)
PD193312: DAC (inhibitor; covalent)
PD194252: DAC (inhibitor; covalent)
PD194698: DAC (inhibitor; covalent)
PD194756: DAC (inhibitor; covalent); PENP (inhibitor; covalent)
PD194593: DAC (inhibitor; covalent; biochemical pActivity 4.22); PBP1B (inhibitor; covalent)
PD194402: DAC (inhibitor; covalent; biochemical pActivity 5.75); PBP1B (inhibitor; covalent)
PD194590: DAC (inhibitor; covalent; biochemical pActivity 6.33); PBP1B (inhibitor; covalent)
BOC-GAMMA-D-GLU-L-LYS(CBZ)-D-BOROALA: DACA (inhibitor; covalent)
PD193939: DACA (inhibitor; covalent)
PD193943: DACA (inhibitor; covalent)
PD194362: DACC (substrate; covalent)
Cannabidivarinic Acid: DAGLA (cellular pActivity 4.46)
OL-92: DAGLA (cellular pActivity 6.28); FAAH (biochemical pActivity 9.52; cellular pActivity 7.78)
CAY10435: DAGLA (cellular pActivity 7.51); FAAH (biochemical pActivity 9.24; cellular pActivity 7.78)
PD170317: DAGLA (covalent)
PD170313: DAGLA (covalent; biochemical pActivity 5.16; cellular pActivity 5.16)
PD137142: DAGLA (covalent; biochemical pActivity 5.3; cellular pActivity 5.3)
PD137162: DAGLA (covalent; biochemical pActivity 5.4; cellular pActivity 5.4)
PD170315: DAGLA (covalent; biochemical pActivity 5.82; cellular pActivity 5.82)
PD137147: DAGLA (covalent; biochemical pActivity 5.8; cellular pActivity 5.8); ABHD6 (biochemical pActivity 5.5)
(S)-KT109: DAGLA (covalent; biochemical pActivity 6.75; cellular pActivity 6.75); ABHD6 (biochemical pActivity 6.2; cellular pActivity 6.2)
ML-226: DAGLA (covalent; biochemical pActivity 7.2; cellular pActivity 7.2); ABHD11 (biochemical pActivity 7.82; cellular pActivity 9.17); DAGLB (cellular pActivity 4.9)
